# C-C motif chemokine 19 receptor activity

Organism: Mus musculus
Source: Gene Ontology annotations
Aspect: molecular function
Evidence codes: IBA biological aspect of ancestor; IEA electronic annotation; ISO sequence orthology

Combining with the C-C motif chemokine 19 (CCL19) and transmitting the signal from one side of the membrane to the other to initiate a change in cell activity.

Genes annotated directly (1):
- Ccr7 (C-C motif chemokine receptor 7): enables, IBA; IEA; ISO

Identifier: GO:0038117
Parent terms: is a C-C chemokine receptor activity
